Organism: Homo sapiens
Source: KEA3, prePPI library
Content: binding partners predicted by PrePPI

Interacting proteins (141):
AAK1, ABL2, ACVR1C, ACVR2B, AKT1, ALK, AURKA, BMX, CAMK2A, CAMK4, CAMKK1, CAMKK2, CAMKV, CCNB1, CCNE1, CDK1, CDK13, CDK2, CDK4, CDK5, CDK5R1, CDK9, CDKL2, CDKL4, CHEK1,
CHUK, CIT, COQ8A, CSK, CSNK1A1, CSNK1E, CSNK1G1, CSNK1G2, CSNK1G3, CSNK2A1, CSNK2A2, DAPK1, DAPK2, DAPK3, DCLK1, DCLK2, DYRK1A, DYRK1B, DYRK3, EGFR, EPHA10, ERN2, FGFR2, FRK, FYN,
GRK1, GRK2, GRK5, GSK3B, HIPK3, HIPK4, HSP90AB1, IKBKB, ILK, IRAK1, IRAK4, JAK3, KALRN, KSR2, LATS1, LIMK1, MAK, MAP3K10, MAP3K11, MAP3K19, MAP3K2, MAP3K20, MAP3K21, MAP3K3, MAP3K4,
MAP3K7, MAP4K1, MAP4K3, MAP4K5, MAPK1, MAPK15, MAPK3, MAPK4, MAPKAPK5, MARK2, MARK3, MAST4, MATK, MINK1, MKNK1, MKNK2, MYLK3, MYLK4, NEK10, NEK3, NEK4, NEK5, NEK7, NIM1K, NLK,
NPR1, NRBP2, OXSR1, PAK2, PDPK1, PDPK2P, PHKG2, PIK3R4, PIM3, PKMYT1, PKN1, PKN3, PLK1, PLK2, PLS3, PNCK, PRKAA1, PRKACA, PRKACB, PRKCA, PRKCB, PRKCD, PRKCE, PRKCQ, PRKCZ,
PRKD1, PRKD3, PRKY, PSKH1, PSKH2, RPS6KA1, RPS6KA2, RPS6KA3, RPS6KA4, RPS6KB1, RPS6KB2, RPS6KC1, SRC, STK11, TRIB3, YWHAE

Kinase: PRKY (protein kinase Y-linked (pseudogene))
